Structure: ABplaaaaa
Species: Caenorhabditis elegans
Database: WormBase anatomy annotations
Description: embryonic cell
Identifier: WBbt:0006348
Parent terms: is a embryonic cell

Genes expressed here (7):
- egl-18 (Putative transcription factor egl-18): WBPaper00004833
- elt-6 (Transcription factor elt-6): WBPaper00040986; WBPaper00004833
- hcp-3 (Histone H3-like centromeric protein hcp-3): uncertain, WBPaper00005281
- hlh-2 (Helix-loop-helix protein hlh-2): WBPaper00002826
- nhr-2 (Nuclear hormone receptor family member nhr-2): uncertain, WBPaper00002779
- pes-1 (Forkhead box protein pes-1): WBPaper00001926
- ten-1 (EGF-like domain-containing protein;Teneurin-1;Tox-GHH domain-containing protein): WBPaper00025239

Genes expressed here: WBPaper00040986 (31):
- alr-1 (Homeobox ARX homolog alr-1)
- C25D7.10 (TPT domain-containing protein)
- ceh-21 (Homeobox protein ceh-21)
- ceh-41 (Homeobox domain-containing protein)
- dhhc-10 (Palmitoyltransferase)
- dpl-1 (Transcription factor dpl-1)
- dsl-1 (Delta-like protein dsl-1)
- eef-1A.1 (Elongation factor 1-alpha)
- egl-27 (Egg-laying defective protein 27;GATA-type domain-containing protein)
- eor-1 (C2H2-type domain-containing protein;Zinc finger protein)
- F16B12.6 (DUF7747 domain-containing protein)
- fkh-4 (Forkhead box protein fkh-4)
- gadr-1 (pseudo)
- glp-1 (glp-1/Notch intracellular domain)
- hmg-1.2 (High mobility group protein 1.2)
- lin-26 (Transcription factor lin-26)
- lir-2 (C2H2-type domain-containing protein)
- madf-10 (MADF domain-containing protein)
- myrf-2 (Myelin regulatory factor homolog 2, N-terminal)
- nfyb-1 (Nuclear transcription factor Y subunit nfyb-1)
- nhr-171 (Nuclear receptor domain-containing protein)
- nhr-23 (Nuclear hormone receptor family member nhr-23)
- pbrm-1 (Bromo domain-containing protein;HMG box domain-containing protein)
- pgp-3 (Multidrug resistance protein pgp-3)
- R144.3 (C2H2-type domain-containing protein)
- saeg-2 (Suppressor of activated egl-4 protein 2)
- sdz-28 (BTB domain-containing protein)
- sma-9 (Transcription factor sma-9)
- sup-37 (C2H2-type domain-containing protein)
- swsn-7 (ARID domain-containing protein;SWI/SNF chromatin remodeling complex subunit swsn-7)
- T22C8.3 (C2H2-type domain-containing protein)
